Organism: Homo sapiens
Source: Gene Ontology annotations
Aspect: molecular function
Evidence codes: IBA biological aspect of ancestor; IDA direct assay; IEA electronic annotation; IPI physical interaction; ISS sequence or structural similarity

Genes annotated directly (5):
- AGRP (agouti related neuropeptide): enables, IBA
- ASIP (agouti signaling protein): enables, ISS; IEA
- MRAP: enables, IPI with MC1R PMID:19329486; IBA
- MRAP2: enables, IPI with MC1R PMID:19329486; IBA
- POMC (proopiomelanocortin): enables, IDA PMID:18292087; IPI with MC1R PMID:19743876; IDA PMID:8463333

GO term: type 1 melanocortin receptor binding
Binding to a type 1 melanocortin receptor.
Identifier: GO:0070996
Parent terms: is a melanocortin receptor binding
